microRNA set: UBE2C
Species: Homo sapiens
Database: miEAA, miRTarBase mature

microRNAs (10):
- hsa-miR-140-3p
- hsa-miR-16-5p
- hsa-miR-17-5p
- hsa-miR-193b-3p
- hsa-miR-196a-5p
- hsa-miR-20a-5p
- hsa-miR-24-3p
- hsa-miR-615-3p
- hsa-miR-631
- hsa-miR-671-5p
